Organism: Homo sapiens
Source: Harmonizome dataset HPO Gene-Disease Associations
Set type: phenotype
Association: gene-phenotype associations by mapping disease genes to disease phenotypes
Measurement: association by data aggregation

Genes (29):
- ADGRV1 (adhesion G protein-coupled receptor V1)
- AFG3L2 (AFG3 like matrix AAA peptidase subunit 2)
- ALDH5A1 (aldehyde dehydrogenase 5 family member A1)
- ALDH7A1 (aldehyde dehydrogenase 7 family member A1)
- ATP1A2 (ATPase Na+/K+ transporting subunit alpha 2)
- ATP6AP2 (ATPase H+ transporting accessory protein 2)
- BUB1B (BUB1 mitotic checkpoint serine/threonine kinase B)
- CACNA1D (calcium voltage-gated channel subunit alpha1 D)
- CLN8 (CLN8 transmembrane ER and ERGIC protein)
- CPA6 (carboxypeptidase A6)
- CSTB (cystatin B)
- EPM2A (EPM2A glucan phosphatase, laforin)
- GABRG2 (gamma-aminobutyric acid type A receptor subunit gamma2)
- GYS1 (glycogen synthase 1)
- KCNMA1 (potassium calcium-activated channel subfamily M alpha 1)
- KCNQ2 (potassium voltage-gated channel subfamily Q member 2)
- KCNQ3 (potassium voltage-gated channel subfamily Q member 3)
- LAMC3 (laminin subunit gamma 3)
- LBR (lamin B receptor)
- NHLRC1 (NHL repeat containing E3 ubiquitin protein ligase 1)
- PCDH19 (protocadherin 19)
- SCN1A (sodium voltage-gated channel alpha subunit 1)
- SCN1B (sodium voltage-gated channel beta subunit 1)
- SCN2A (sodium voltage-gated channel alpha subunit 2)
- SCN9A (sodium voltage-gated channel alpha subunit 9)
- SLC9A6 (solute carrier family 9 member A6)
- ST3GAL5 (ST3 beta-galactoside alpha-2,3-sialyltransferase 5)
- STXBP1 (syntaxin binding protein 1)
- TBC1D24 (TBC1 domain family member 24)

Set: generalized tonic-clonic seizures
Generalized tonic-clonic seizures are generalized seizures with bilateral symmetrical tonic contraction then bilateral clonic contractions of somatic muscles usually associated with autonomic phenomena. (Human Phenotype Ontology, HP_0002069)
Link: http://compbio.charite.de/hpoweb/showterm?id=HP:0002069
